lipid droplet (GO:0005811)
Caenorhabditis elegans, WormEnrichr library GO Cellular Component GeneRIF Predicted zscore

Set type: genes predicted for the term from their co-expression with genes already linked to it

Genes (199):
aagr-1, aagr-2, abhd-3.2, abt-4, AC3.5, acl-7, acox-1.4, acs-5, act-5, ads-1, adt-2, ampd-1, amt-4, apy-1, asp-2, asp-3, asp-5, atic-1, atn-1, B0303.11, bas-1, bcat-1, bcf-1, bgal-2, C05D12.3,
C05D2.8, C18A11.3, C18B2.5, C23H3.2, C26B9.5, C31H5.6, C49A9.3, cah-3, catp-7, cept-1, cest-31, cgr-1, clec-160, clec-56, clh-1, cnnm-2, coq-1, cpna-1, cpr-5, cpz-2, csq-1, ctsa-1.2, ctsa-2, ctsa-3.1, dct-6,
dec-7, del-6, dhcr-24, dsc-4, elo-1, elo-2, eppl-1, erm-1, exc-15, F07A11.4, F09B12.3, F21D5.3, F22E12.1, F35C8.5, F46H5.7, F49E2.2, F56D5.6, F56F10.1, far-8, fard-1, fbl-1, fdr-1, fshr-1, gas-1, gba-1,
gcp-2.1, gcst-1, gdh-1, ges-1, gldc-1, glt-1, got-1.2, gst-26, gst-27, gst-36, gta-1, gtl-1, gyg-1, H43E16.1, haf-4, haf-9, hmit-1.3, hpd-1, hpo-34, hrg-11.3, hum-8, hyl-2, idhg-2, ifb-1, ifb-2,
ifc-2, inx-16, ipgm-1, ipla-7, irg-7, itx-1, K02D10.1, K11D9.3, K12H4.7, klf-1, kola-2, kola-5, lbp-6, lev-11, lys-8, mans-2, math-26, mct-3, mct-4, mua-6, nep-17, nep-22, nhx-2, nkb-3, nrfl-1,
nspg-10, nspg-13, nspg-6, nspg-7.1, nspg-9, oatr-1, papl-1, pbo-4, pcp-1, pcp-2, pcp-3, pcp-4, pept-1, pes-7, pes-9, pfas-1, pgm-2, pgp-3, pho-1, pmp-4, pmt-2, ptr-14, ptr-21, ptr-24, R07E3.1,
R09H10.5, R10H10.3, rhr-1, rskn-2, scav-1, slc-36.2, smp-2, snf-3, spig-11, spl-1, sptl-1, sptl-2, srdh-1, strt-10, T02C5.1, T08B1.1, T10B5.7, T16G12.1, T21C9.6, T28F3.8, tdo-2, tmem-135, trak-1, tre-3, tre-4,
ttr-18, ttr-46, tyr-6, ugt-17, vha-11, vha-15, vha-16, vha-20, vha-4, vha-6, xdh-1, Y102A11A.3, Y16B4A.2, Y32F6A.4, Y43C5A.2, Y47G6A.5, Y49E10.16, Y49E10.18, Y54F10AM.8, Y7A5A.1, zipt-2.1, ZK1320.3, ZK1321.4, zmp-4
